GO0007288 sperm axoneme assembly
Mus musculus, miEAA, miRWalk GO mature

microRNAs (1):
mmu-miR-362-5p
